# Nictoflorin

Organism: Homo sapiens
Source: Probes & Drugs

Targets (5):
- APEX1 (apurinic/apyrimidinic endodeoxyribonuclease 1): biochemical pActivity 5.5
- GAA (alpha glucosidase): biochemical pActivity 4.5
- L3MBTL1 (L3MBTL histone methyl-lysine binding protein 1): biochemical pActivity 4.85
- POLB (DNA polymerase beta): biochemical pActivity 5.4
- RECQL (RecQ like helicase): biochemical pActivity 4.4
